Chaetodipus spinatus: curated Gene Ontology annotations
Source: UniProt-GOA
Evidence codes: ISS sequence or structural similarity

mitochondrial inner membrane (cellular component, GO:0005743)
- MT-CYB (Cytochrome b): located in, ISS
